Set: abnormal circulating parathyroid hormone level
Species: Mus musculus (genes given as human orthologs)
Database: Harmonizome dataset MPO Gene-Phenotype Associations
Description: anomaly in the blood concentration of the hormone that regulates and maintains intracellular calcium levels in the body (Mammalian Phenotype Ontology, MP_0002903)
Link: http://www.informatics.jax.org/searches/Phat.cgi?id=MP:0002903
Set type: phenotype
Association: gene-phenotype associations from phenotyping studies of knockout mice
Measurement: association by various assays depending on phenotype

Genes (19):
CASR, CLCN7, CLDN16, CLEC2D, COL1A1, CRH, CYP27B1, FGF23, GALNT3, GCM2, GNAS, IL6ST, JAK1, PRLR, PTH1R, SLC34A1, SMPD3, TFAP2B, VDR
